# late recombination nodule

Organism: Rattus norvegicus
Source: Gene Ontology annotations
Aspect: cellular component
Evidence codes: ISO sequence orthology

An electron dense structure that is associated with meiotic chromosomes in pachytene during meiosis I.

Genes annotated directly (1):
- Mlh1 (mutL homolog 1): located in, ISO

Identifier: GO:0005715
Parent terms: is a recombination nodule
